basal tubulobulbar complex
Mus musculus, Gene Ontology annotations

Actin-based structures involved in establishing the blood-testis barrier of the Sertoli cell.

Identifier: GO:0061829
Synonyms: basal TBC
Parent terms: is a tubulobulbar complex
Aspect: cellular component
Evidence codes: ISO sequence orthology

Genes annotated directly (1):
- Dnm3 (dynamin 3): part of, ISO
